Organism: Homo sapiens
Source: Enrichr library lncHUB lncRNA Co-Expression
Set type: genes whose expression correlates most with the named gene across public RNA-seq samples
Resource: https://amp.pharm.mssm.edu/lnchub/

Genes (100):
- TRIM17 (tripartite motif containing 17)
- KCNH5 (potassium voltage-gated channel subfamily H member 5)
- C2orf66 (chromosome 2 open reading frame 66)
- REC8 (REC8 meiotic cohesin complex component)
- SHC1 (SHC adaptor protein 1)
- KCNK15 (potassium two pore domain channel subfamily K member 15)
- KLK7 (kallikrein related peptidase 7)
- VWA5B2 (von Willebrand factor A domain containing 5B2)
- BSCL2 (BSCL2 lipid droplet biogenesis associated, seipin)
- EPHA8 (EPH receptor A8)
- NXNL2 (nucleoredoxin like 2)
- HNRNPUL2-BSCL2 (HNRNPUL2-BSCL2 readthrough (NMD candidate))
- PYGO2 (pygopus family PHD finger 2)
- GPR27 (G protein-coupled receptor 27)
- XPR1 (xenotropic and polytropic retrovirus receptor 1)
- TPBGL (trophoblast glycoprotein like)
- MRAP2 (melanocortin 2 receptor accessory protein 2)
- HSF1 (heat shock transcription factor 1)
- FBXW12 (F-box and WD repeat domain containing 12)
- TMOD1 (tropomodulin 1)
- DBH (dopamine beta-hydroxylase)
- TSTD2 (thiosulfate sulfurtransferase like domain containing 2)
- PHOX2B (paired like homeobox 2B)
- ZFHX2 (zinc finger homeobox 2)
- GNG8 (G protein subunit gamma 8)
- NGB (neuroglobin)
- IER5L (immediate early response 5 like)
- CACNA1B (calcium voltage-gated channel subunit alpha1 B)
- SPRY3 (sprouty RTK signaling antagonist 3)
- TMIE (transmembrane inner ear)
- MUC16 (mucin 16, cell surface associated)
- GPR22 (G protein-coupled receptor 22)
- CCNA1 (cyclin A1)
- TTC8 (tetratricopeptide repeat domain 8)
- JAKMIP1 (janus kinase and microtubule interacting protein 1)
- DGKK (diacylglycerol kinase kappa)
- DOK5 (docking protein 5)
- CHGB (chromogranin B)
- DRGX (dorsal root ganglia homeobox)
- ZNF503 (zinc finger protein 503)
- MSX1 (msh homeobox 1)
- MROH1 (maestro heat like repeat family member 1)
- RET (ret proto-oncogene)
- PHOX2A (paired like homeobox 2A)
- KIAA1614 (KIAA1614)
- TSC2 (TSC complex subunit 2)
- MAB21L2 (mab-21 like 2)
- ZFP92 (ZFP92 zinc finger protein)
- NUDT17 (nudix hydrolase 17)
- HAND2 (heart and neural crest derivatives expressed 2)
- STMN2 (stathmin 2)
- BEGAIN (brain enriched guanylate kinase associated)
- CELF4 (CUGBP Elav-like family member 4)
- CDR2L (cerebellar degeneration related protein 2 like)
- ST8SIA3 (ST8 alpha-N-acetyl-neuraminide alpha-2,8-sialyltransferase 3)
- LPAR3 (lysophosphatidic acid receptor 3)
- UNC5A (unc-5 netrin receptor A)
- CYB561 (cytochrome b561)
- PRCD (photoreceptor disc component)
- EYA2 (EYA transcriptional coactivator and phosphatase 2)
- PIAS3 (protein inhibitor of activated STAT 3)
- INSRR (insulin receptor related receptor)
- BLID (BH3-like motif containing, cell death inducer)
- RHEX (regulator of hemoglobinization and erythroid cell expansion)
- WT1 (WT1 transcription factor)
- SPINT4 (serine peptidase inhibitor, Kunitz type 4)
- HOXD4 (homeobox D4)
- ALG1L2 (ALG1 chitobiosyldiphosphodolichol beta-mannosyltransferase like 2)
- HOXD3 (homeobox D3)
- SEZ6L2 (seizure related 6 homolog like 2)
- TMEM179 (transmembrane protein 179)
- TANC2 (tetratricopeptide repeat, ankyrin repeat and coiled-coil containing 2)
- MEIS1 (Meis homeobox 1)
- SYT4 (synaptotagmin 4)
- RIMBP2 (RIMS binding protein 2)
- L1CAM (L1 cell adhesion molecule)
- AKAIN1 (A-kinase anchor inhibitor 1)
- DRD2 (dopamine receptor D2)
- SYT2 (synaptotagmin 2)
- CHRNA3 (cholinergic receptor nicotinic alpha 3 subunit)
- EMX2 (empty spiracles homeobox 2)
- SCG2 (secretogranin II)
- CHRNB4 (cholinergic receptor nicotinic beta 4 subunit)
- FGF18 (fibroblast growth factor 18)
- STRA6 (signaling receptor and transporter of retinol STRA6)
- SCN3B (sodium voltage-gated channel beta subunit 3)
- ISLR2 (immunoglobulin superfamily containing leucine rich repeat 2)
- CHGA (chromogranin A)
- PLXNA3 (plexin A3)
- TH (tyrosine hydroxylase)
- OPRM1 (opioid receptor mu 1)
- TMEM130 (transmembrane protein 130)
- SOX17 (SRY-box transcription factor 17)
- IRF2BPL (interferon regulatory factor 2 binding protein like)
- RAB3C (RAB3C, member RAS oncogene family)
- MRGPRD (MAS related GPR family member D)
- GOLGA6L9 (golgin A6 family like 9)
- GOLGA6L10 (golgin A6 family like 10)
- SCAF1 (SR-related CTD associated factor 1)
- SLC6A2 (solute carrier family 6 member 2)

Set: LINC02816
